Gene set: arthritisfibroblastlike
Species: Homo sapiens
Database: Harmonizome dataset GeneRIF Biological Term Annotations
Set type: biological term
Association: gene-biological term associations from literature-supported statements describing functions of genes
Measurement: association by literature curation

Genes (9):
ADM, CALCRL, CX3CL1, IL1B, PTGS2, RAC1, RELA, TP53, TP53AIP1
